Organism: Mus musculus
Source: Rat Genome Database disease ontology annotations
Evidence codes: IAGP association of genotype and phenotype; ISO sequence orthology

Genes annotated directly (1):
- Notch3 (notch 3): IAGP from MouseDO; ISO from OMIM; ISO from ClinVar PMID:10802804

Disease: autosomal dominant cerebral arteriopathy with subcortical infarcts and leukoencephalopathy 1
A CADASIL characterized by migraine, strokes, and white matter lesions that has material basis in heterozygous mutation in the NOTCH3 gene on chromosome 19p13.
Identifier: DOID:0111035
Synonyms: autosomal dominant cerebral arteriopathy with subcortical infarcts and leukoencephalopathy type 1; CADASIL 1; CADASIL1; cerebral arteriopathy with subcortical infarcts and leukoencephalopathy 1; hereditary dementia, multi-infarct type
Parent terms: is a autosomal dominant disease; is a CADASIL
